Organism: Homo sapiens
Source: GenCC gene-disease validity submissions

Genes (1):
- CD3D (CD3 delta subunit of T-cell receptor complex): definitive (autosomal recessive, ClinGen) PMID:9135151 PMID:14602880; strong (autosomal recessive, Labcorp Genetics (formerly Invitae)) PMID:14602880 PMID:15546002

Disease: immunodeficiency 19
Identifier: MONDO:0014280
